Organism: Homo sapiens
Source: Rat Genome Database disease ontology annotations
Evidence codes: IAGP association of genotype and phenotype

Genes annotated directly (1):
- CCND2 (cyclin D2): IAGP from ClinVar; IAGP from OMIM; IAGP from ClinVar PMID:17486076; 3 more

Disease: Megalencephaly-Polymicrogyria-Polydactyly-Hydrocephalus Syndrome 3
This disorder comprises macrocephaly, megalencephaly, ventriculomegaly, polymicrogyria, and polydactyly. (OMIM)
Identifier: DOID:9003041
Synonyms: CCND2-related condition; MPPH3
Parent terms: is a Megalencephaly-Polymicrogyria-Polydactyly-Hydrocephalus Syndrome
